Organism: Homo sapiens
Source: miEAA, miRWalk GO mature

microRNAs (64):
hsa-let-7a-5p hsa-let-7b hsa-let-7b-5p hsa-let-7f-5p hsa-miR-1-3p hsa-miR-106b-5p hsa-miR-122-5p hsa-miR-138-5p hsa-miR-146b-3p hsa-miR-148b-3p hsa-miR-155-5p hsa-miR-15a-5p hsa-miR-15b-5p hsa-miR-16-1-3p hsa-miR-16-5p hsa-miR-17-5p hsa-miR-181a-5p hsa-miR-182-5p hsa-miR-183-5p hsa-miR-192-5p hsa-miR-193b-3p hsa-miR-195-5p hsa-miR-196a-5p hsa-miR-19a-3p hsa-miR-19b-1-5p
hsa-miR-19b-3p hsa-miR-206 hsa-miR-20a-5p hsa-miR-214-3p hsa-miR-215-5p hsa-miR-26a-5p hsa-miR-26b-5p hsa-miR-27b-3p hsa-miR-296-5p hsa-miR-301a-3p hsa-miR-302a-3p hsa-miR-302b-3p hsa-miR-302c-3p hsa-miR-302d-3p hsa-miR-320a-3p hsa-miR-324-3p hsa-miR-324-5p hsa-miR-335-5p hsa-miR-338-3p hsa-miR-342-3p hsa-miR-34a-5p hsa-miR-34b-3p hsa-miR-365a-3p hsa-miR-374b-5p hsa-miR-378a-3p
hsa-miR-423-5p hsa-miR-424-5p hsa-miR-425-5p hsa-miR-449a hsa-miR-503-5p hsa-miR-520b-3p hsa-miR-615-3p hsa-miR-744-5p hsa-miR-877-3p hsa-miR-877-5p hsa-miR-9-5p hsa-miR-92a-3p hsa-miR-93-3p hsa-miR-93-5p

microRNA set: GO0045737 positive regulation of cyclin dependent protein kinase activity
